GO term: hindgut development
Species: Rattus norvegicus
Database: Gene Ontology annotations
Description: The process whose specific outcome is the progression of the hindgut over time, from its formation to the mature structure. The hindgut is part of the alimentary canal that lies posterior to the midgut.
Identifier: GO:0061525
Parent terms: is a digestive tract development
Child terms with annotated genes: hindgut morphogenesis (9)
Aspect: biological process
Evidence codes: ISO sequence orthology

Genes annotated directly (2):
- Filip1l (filamin A interacting protein 1-like): acts upstream of or within, ISO
- Ift172 (intraflagellar transport 172): acts upstream of or within, ISO

Further genes annotated to more specific terms (9):
Hoxa13 Dact1 Gli3 Gli2 Hoxd13 Tcf7l2 Wnt5a Tcf7 Shh
